# hsa-miR-553

Organism: Homo sapiens
Source: Enrichr library TargetScan microRNA 2017
Set type: predicted targets of a microRNA
Resource: http://www.targetscan.org/

Genes (618):
A1CF, ACAP2, ACTR1A, ADCY2, ADGRB1, ADM2, AGFG1, AKAP6, ALCAM, AMER2, AMIGO2, AMOTL2, AMPD3, ANGPTL3, ANKFY1, ANKH, ANKRD12, APBB3, APMAP, APPBP2, ARFIP1, ARHGAP1, ARHGAP5, ARID2, ARID3B,
ARL6IP1, ARPC4-TTLL3, ARRDC2, ASAH1, ASB1, ASXL2, ATAD2B, ATP12A, ATP5IF1, ATP5MJ, ATXN1, ATXN7L1, B4GALT6, BAG6, BCDIN3D, BCL11A, BDNF, BHLHE40, BLOC1S5, BMAL1, BMI1, BMPR2, BNC1, BTBD2, BTBD7,
BTN3A2, C16orf46, C1orf116, C1orf21, C1QTNF8, C22orf46P, C2CD2, C2CD2L, C2CD4C, C5orf15, CA10, CABP7, CACHD1, CAPN7, CASZ1, CBX1, CBX7, CCDC141, CCDC190, CCDC25, CCDC85C, CCNL2, CCNY, CCP110, CCPG1,
CD1D, CD24, CD300C, CD300LB, CD34, CD47, CD80, CDC42, CELSR3, CEP126, CEP350, CEP63, CEP68, CFAP47, CFAP97, CHRNB2, CHST1, CHST3, CIBAR2, CISD1, CLCN4, CLEC16A, CNGB3, CNOT6, CNPY1,
CNTNAP2, COL16A1, COL19A1, COMMD3, COMMD3-BMI1, COPS4, COX6B2, CPSF7, CRACR2A, CRB2, CREB1, CRTC1, CRX, CRYGN, CSDE1, CTTNBP2, CUX2, CXCL9, CYB5B, CYB5R3, CYP24A1, CYRIA, DACT1, DACT2, DCAF16,
DCAF4L1, DCAF4L2, DCUN1D2, DDHD1, DENND11, DENND1B, DERL1, DGKG, DHCR24, DISC1, DLGAP2, DNAJC5, DOCK1, DOCK3, DOCK4, DPPA4, DPY19L3, DPYSL5, DROSHA, DSC2, DTD1, EAF1, EBF3, EEF2K, EIF4E3,
ELAVL1, ELF3, ELOVL2, ELOVL5, EMC8, EMD, EMX2, ENAH, EOGT, EPHA3, EPRS1, ERBB3, ERC1, ERG, ERMP1, EXOC4, FAM168B, FAM199X, FAM20A, FAM78A, FANCF, FBRSL1, FBXW8, FCRL1, FEM1A,
FGD4, FGG, FGL2, FKBP5, FLT1, FMN2, FNIP1, FOSB, FOXC1, FOXF1, FOXK2, FOXO3, FUT6, FZD5, GABRA4, GABRB2, GAGE1, GARIN4, GAS7, GASK1B, GBGT1, GCNT2, GDF11, GIGYF2, GIN1,
GM2A, GNA12, GNE, GOLGA1, GOLGA6A, GOLGA6B, GOLGA6C, GOLGA6D, GORAB, GPAM, GPC6, GPM6B, GPR12, GPR88, GRHL2, GRK3, GRK6, GRM7, GTF2H5, GTF3C5, GZMA, H6PD, HAUS5, HEXIM2, HID1,
HNRNPA0, HNRNPA3, HNRNPUL2, HOXB13, HOXC6, HPCAL1, HRH4, HS2ST1, HSD17B11, HTR1F, HUS1, ICMT, IGF2BP3, IGF2R, IGFBP5, IL6R, INHBB, INPP5A, INPP5E, INSR, IPO7, ISY1-RAB43, JADE2, KCNN3, KCTD10,
KDELR2, KIAA0930, KIAA1549, KIAA1586, KIF13B, KIF5B, KITLG, KLHL17, LAMP2, LATS1, LBH, LCOR, LDLRAD2, LGR4, LMAN2, LMLN, LMNB2, LNPK, LNX2, LONRF2, LPL, LPP, LRCH1, LRRTM4, LSAMP,
LY6D, LYSET, MACROD2, MAFG, MAGEB16, MAGOHB, MAP3K12, MARCHF3, MAU2, MBNL3, MBOAT1, MBTPS2, MCM6, MCMDC2, MED12L, MED22, MEF2A, MEGF10, METTL8, MFSD6, MIA3, MIEF2, MKLN1, MOCS3, MOSPD2,
MPLKIP, MRPL22, MSN, MT2A, MTARC1, MTF1, MTHFR, MTSS2, MYO1D, MYO5C, MYT1, N4BP2, NALCN, NANOG, NANOS1, NAT14, NAV1, NCAPH2, NCS1, NEBL, NFIA, NIPA2, NIPBL, NKX3-1, NMNAT3,
NR2C2, NR3C2, NR4A1, NREP, NRXN3, NXF5, NXPH3, NYX, OCLN, ODAPH, OPA1, OPRM1, ORAI2, OSBPL7, OSGIN2, OTULIN, OXSR1, P2RY8, PAN2, PANX3, PARD3B, PARM1, PARP8, PCDHGA1, PCDHGA10,
PCDHGA11, PCDHGA12, PCDHGA2, PCDHGA3, PCDHGA4, PCDHGA5, PCDHGA6, PCDHGA7, PCDHGA8, PCDHGA9, PCDHGB1, PCDHGB2, PCDHGB3, PCDHGB4, PCDHGB5, PCDHGB6, PCDHGB7, PCDHGC3, PCDHGC4, PCDHGC5, PDE11A, PDLIM5, PDPK1, PDPN, PDXDC1,
PERP, PGS1, PHACTR2, PHF11, PHF12, PHTF2, PHYHIPL, PJA1, PKNOX1, PLAGL2, PLEKHA1, PLEKHM1, PLIN1, PLLP, PMEPA1, PNMA2, PNPO, POLI, POLR1F, POU4F1, PPARGC1B, PPIP5K2, PPME1, PPP2CA, PPP2R2B,
PPP2R3B, PPP3CA, PRDM13, PRDM16, PRH2, PRKAR1A, PRKCB, PRMT2, PRMT8, PRRT2, PSIP1, PSMC2, PSMF1, PSTPIP2, PTBP1, PTPN14, PWWP2A, QRSL1, RAB12, RAB20, RAB22A, RAB43, RAB4A, RAB6A, RAB6C,
RAP2B, RAPH1, RASA3, RASGEF1B, RASGRF1, RASGRP1, RBFOX3, RBM8A, RBMS2, RC3H1, REST, RGMB, RMND5A, RNF139, RNF144A, RNF149, RNF213, RNF24, RNF4, RORA, RPAP2, RPE65, RPRM, RPS6KA3, RREB1,
RXFP3, SBNO2, SCGB1C1, SCN3B, SCNN1A, SCOC, SDC2, SELENOI, SEPSECS, SERPINA1, SERTM1, SFMBT2, SFT2D1, SGPP1, SH3BGR, SH3BGRL, SH3GLB1, SHANK2, SHB, SHC1, SIAH2, SIK2, SIPA1L3, SIRAL1, SLAMF8,
SLC12A5, SLC25A24, SLC25A36, SLC25A53, SLC35B4, SLC38A2, SLC40A1, SLC5A5, SLC5A6, SLC6A15, SLK, SLU7, SMAD2, SMAD3, SMAD4, SMAD9, SMC1A, SMU1, SNCAIP, SNX18, SOX4, SPIRE1, SPMIP5, SPOP, SPSB4,
SPTSSB, SS18L1, SSH2, ST3GAL2, ST8SIA4, STK26, STK39, STRA6, STRIP2, STRN, STUM, SULT2A1, SV2B, SYNPO, SYPL1, SYT10, TADA1, TADA2B, TAF5L, TBC1D14, TBC1D16, TBX5, TEC, TET3, TFDP2,
TLN1, TMCO5A, TMEM43, TMEM87B, TNFRSF8, TNPO2, TNRC6B, TOR1A, TOX2, TP53I3, TP53TG3, TP53TG3B, TPD52, TPM3, TPP1, TPRG1, TRAF3, TRAF6, TRAF7, TRAPPC10, TRIM4, TSEN2, TSLIG3A, TSLIG3C, TSPAN13,
TSPAN31, TSPEAR, TTC19, TTLL12, TTLL3, UACA, UBE2W, UBN1, UBN2, UBXN4, UHRF1, UNC5D, UPK1A, USH1G, USP21, USP22, USP30, USP4, UTRN, VAV2, VDR, VLDLR, VMA21, VPS53, WBP4,
WDFY1, WDFY3, WDR1, WDR35, WDR48, WIPF3, WNT2, WNT7A, XPR1, YIPF1, ZBTB10, ZBTB11, ZBTB14, ZBTB21, ZBTB34, ZBTB46, ZBTB5, ZC3H6, ZDHHC20, ZDHHC3, ZDHHC4, ZEB2, ZFP42, ZIC4, ZKSCAN2,
ZMYND8, ZNF211, ZNF516, ZNF532, ZNF543, ZNF547, ZNF549, ZNF555, ZNF587, ZNF609, ZNF648, ZNF658, ZNF704, ZNF71, ZNF845, ZSCAN30, ZYG11B, ZZEF1
